Plasmodium falciparum V1: curated Gene Ontology annotations
Source: UniProt-GOA
Evidence codes: ISS sequence or structural similarity

symbiont-containing vacuole (cellular component, GO:0020003)
- P09593 (S-antigen protein): located in, ISS
